# Stem cell, Embryonic brain

Organism: Mus musculus
Source: CellMarker 2.0
Tissue: Embryonic brain
Condition: normal

Marker genes (3):
- Esrrb (estrogen related receptor, beta): experiment (PMID 34789882)
- Pou5f1 (POU domain, class 5, transcription factor 1): experiment (PMID 34789882)
- Sox2 (SRY (sex determining region Y)-box 2): experiment (PMID 34789882)

Cell Ontology: CL:0000034
Papers: Cell-type specialization is encoded by specific chromatin topologies. Nature 2021 (PMID 34789882)
